Organism: Mus musculus
Source: Gene Ontology annotations
Aspect: cellular component
Evidence codes: EXP inferred from experiment; IBA biological aspect of ancestor; IDA direct assay; IEA electronic annotation; ISO sequence orthology; ISS sequence or structural similarity

Genes annotated directly (17):
- Ccdc47 (coiled-coil domain containing 47): located in, IDA (part of endodermal cell; part of extraembryonic endoderm) PMID:25009997; IDA (part of enterocyte) PMID:25009997
- Cdkal1 (CDK5 regulatory subunit associated protein 1-like 1): located in, IDA (part of liver) PMID:21841312
- Ckap4 (cytoskeleton-associated protein 4): is active in, IBA | located in, IEA; ISO
- Epha5 (Eph receptor A5): located in, ISO
- F12 (coagulation factor XII (Hageman factor)): is active in, IBA
- Hgfac (hepatocyte growth factor activator): is active in, IBA | located in, IDA (part of hepatocyte) PMID:12923239
- Lin28a (lin-28 homolog A): located in, IDA PMID:23102813; IEA
- Lrat (lecithin-retinol acyltransferase (phosphatidylcholine-retinol-O-acyltransferase)): is active in, IBA | located in, IEA; ISO
- Mta1 (metastasis associated 1): located in, ISO
- Myoc (myocilin): located in, EXP PMID:23629661; IEA; ISO
- Pkm (pyruvate kinase, muscle): located in, IDA PMID:28575669
- Rab14 (RAB14, member RAS oncogene family): located in, ISO
- Rpn1 (ribophorin I): located in, IDA (part of endodermal cell; part of extraembryonic endoderm) PMID:25009997
- Stau1 (staufen double-stranded RNA binding protein 1): located in, IEA
- Suco (SUN domain containing ossification factor): located in, IDA PMID:20440000
- Syne3 (spectrin repeat containing, nuclear envelope family member 3): located in, IEA
- Zc3h12a (zinc finger CCCH type containing 12A): located in, IDA PMID:26255671

Genes annotated directly: located in, ISS; IEA (8):
- Rps23 (ribosomal protein S23)
- Rps28 (ribosomal protein S28)
- Rps29 (ribosomal protein S29)
- Rpl27 (ribosomal protein L27)
- Rps21 (ribosomal protein S21)
- Rps26 (ribosomal protein S26)
- Rpl18 (ribosomal protein L18)
- Rpl6 (ribosomal protein L6)

Genes annotated directly: located in, IEA; ISO (5):
Ca4 Psen1 Rangrf Rpl4 Tmcc1

Genes annotated directly: located in, ISS; IEA; ISO (7):
Fkrp, H13, Hcrt, Plod3, Ptgds, Sppl3, Tmem97

Further genes annotated to more specific terms (29):
- Aldob (aldolase B, fructose-bisphosphate)
- Alg5 (ALG5 dolichyl-phosphate beta-glucosyltransferase)
- Arl6ip1 (ADP-ribosylation factor-like 6 interacting protein 1)
- Chil3 (chitinase-like 3)
- Edn1 (endothelin 1)
- Epm2a (epilepsy, progressive myoclonic epilepsy, type 2 gene alpha)
- Gnrh1 (gonadotropin releasing hormone 1)
- Lrpap1 (low density lipoprotein receptor-related protein associated protein 1)
- Lyz1 (lysozyme 1)
- Lyz2 (lysozyme 2)
- Maco1 (macoilin 1)
- Pgam1 (phosphoglycerate mutase 1)
- Pi4kb (phosphatidylinositol 4-kinase beta)
- Piga (phosphatidylinositol glycan anchor biosynthesis, class A)
- Plod1 (procollagen-lysine, 2-oxoglutarate 5-dioxygenase 1)
- Plod2 (procollagen lysine, 2-oxoglutarate 5-dioxygenase 2)
- Resp18 (regulated endocrine-specific protein 18)
- Rho (rhodopsin)
- Rp9 (retinitis pigmentosa 9 (human))
- Sec61a1 (SEC61 translocon subunit alpha 1)
- Sec61a2 (SEC61 translocon subunit alpha 2)
- Sec61b (SEC61 translocon subunit beta)
- Sec61g (SEC61 translocon subunit gamma)
- Sec63 (SEC63 homolog, protein translocation regulator)
- Srpra (signal recognition particle receptor alpha)
- Srprb (signal recognition particle receptor, B subunit)
- Ssr4 (signal sequence receptor, delta)
- Uba1 (ubiquitin-like modifier activating enzyme 1)
- Vtn (vitronectin)

GO term: rough endoplasmic reticulum
The rough (or granular) endoplasmic reticulum (ER) has ribosomes adhering to the outer surface; the ribosomes are the site of translation of the mRNA for those proteins which are either to be retained within the cisternae (ER-resident proteins), the proteins of the lysosomes, or the proteins destined for export from the cell. Glycoproteins undergo their initial glycosylation within the cisternae.
Identifier: GO:0005791
Synonyms: RER; rough ER
Parent terms: is a endoplasmic reticulum
Child terms with annotated genes: rough endoplasmic reticulum membrane (29); rough endoplasmic reticulum lumen (7); rough endoplasmic reticulum cisterna (1)
